Gene list: magea9
Organism: Homo sapiens
Source: Harmonizome dataset GeneRIF Biological Term Annotations
Set type: biological term
Association: gene-biological term associations from literature-supported statements describing functions of genes
Measurement: association by literature curation
melanoma antigen family A9. This gene is a member of the MAGEA gene family. The members of this family encode proteins with 50 to 80% sequence identity to each other. The promoters and first exons of the MAGEA genes show considerable variability, suggesting that the existence of this gene family enables the same function to be expressed under different transcriptional controls. The MAGEA genes are clustered at chromosomal location Xq28. They have been implicated in some hereditary disorders, such as dyskeratosis congenita. [provided by RefSeq, Jul 2008] (NCBI Entrez Gene Database, 4108)

Genes (2):
- MAGEA11 (MAGE family member A11)
- MAGEA9 (MAGE family member A9)
